Organism: Homo sapiens
Source: Harmonizome dataset GeneRIF Biological Term Annotations
Set type: biological term
Association: gene-biological term associations from literature-supported statements describing functions of genes
Measurement: association by literature curation

Genes (8):
- TNFRSF10B (TNF receptor superfamily member 10b)
- FCN3 (ficolin 3)
- CASP8 (caspase 8)
- CASP9 (caspase 9)
- FADD (Fas associated via death domain)
- TNFRSF10A (TNF receptor superfamily member 10a)
- IAPP (islet amyloid polypeptide)
- IL1B (interleukin 1 beta)

Gene list: initiators
